Organism: Homo sapiens
Source: Harmonizome

## PMC2754046__F1
Hypothetical schematic of a DAergic synapse (Pathway Figure Optical Character Recognition, )
Genes: COMT, DBH, TH

## PMC2797409__F3
Reconstructed CCM of S (Pathway Figure Optical Character Recognition, )
Genes: CS, GAD2, GAPDH, GK5, POR

## PMC209479__F1
Corticotroph SOCS-3 as an intracellular suppressor of cytokine signaling (Pathway Figure Optical Character Recognition, )
Genes: LIF, POMC, STAT3

## PMC3058235__F1
Control of GnRH secretion by growth factors and small molecules produced by glial cells (Pathway Figure Optical Character Recognition, )
Genes: IGF1, TGFA, TGFB1

## PMC1728094__F1
The receptor for IL-6 consists of the ligand binding component (IL-6R) and the signal-transducing gp130 (Pathway Figure Optical Character Recognition, )
Genes: ICAM1, IL6R, STAT3, VCAM1

## PMC2887331__F2
Serine/threonine kinase Akt, also known as protein kinase B (PKB), has become a major focus of attention because of its critical regulatory role in diverse cellular processes, including cancer progression (Pathway Figure Optical Character Recognition, )
Genes: BAD, MTOR, PTEN

## PMC2821476__F3
TNFA induced signaling (Pathway Figure Optical Character Recognition, )
Genes: FADD, ITCH, TRADD, TRAF2

## PMC2679427__F1
Regulation of rat GSTA2 and NQO1 gene expression (Pathway Figure Optical Character Recognition, )
Genes: AHR, ARNT, GSTA2, NQO1

## PMC3186046__F1
S1P receptor subtype-specific heterotrimeric G protein coupling and intracellular signaling mechanisms (Pathway Figure Optical Character Recognition, )
Genes: PTEN, S1PR1, S1PR2, S1PR3

## PMC2923990__F7
Model for C (Pathway Figure Optical Character Recognition, )
Genes: BCL10, CARD9, MYD88, SYK, TLR2, TLR4

## PMC3091804__F1
Schematic overview of potential links between calcium, hormonal and developmental signals and cell cycle regulators; note that the proposed scheme is not complete (Pathway Figure Optical Character Recognition, )
Genes: CDC6, CDT1, GEM

## PMC2886153__F1
Schematic representation of the intracellular cholesterol transport pathway (Pathway Figure Optical Character Recognition, )
Genes: NPC1, NPC2, SCAP

## PMC2604897__F2
Putative biochemical pathways involving MGAT3 (Pathway Figure Optical Character Recognition, )
Genes: CP, TCF12, UNK

## PMC1664665__F2
Regulation of the axon cytoskeleton by PI3K signalling (Pathway Figure Optical Character Recognition, )
Genes: APC, CDC42, GSK3B

## PMC3213966__F3
Regulation of cardiac hypertrophy by AKAP complexes (Pathway Figure Optical Character Recognition, )
Genes: HDAC5, LIFR, NFATC3, RYR2

## PMC3137003__F2
The insulin and leptin-melanocortin signaling pathway is responsible for maintaining energy and metabolic balance by controlling appetite (Pathway Figure Optical Character Recognition, )
Genes: AGRP, MC4R, POMC

## PMC1857250__F2
Tregs and rethinking cancer immunotherapy (Pathway Figure Optical Character Recognition, )
Genes: CD28, CTLA4, FOXP3

## PMC2840235__F1
Blockade of the VEGF pathway with mAbs (Pathway Figure Optical Character Recognition, )
Genes: PIGF, VEGFB, VEGFC

## PMC2430620__F1
Broccoli Consumption Interacts with GSTM1 to Perturb Oncogenic Signalling Pathways in the Prostate (Pathway Figure Optical Character Recognition, )
Genes: EGF, GSTM1, TGFB1

## PMC2704251__F1
Porphyromonas gingivalis-Host Interactions: Open War or Intelligent Guerilla Tactics? (Pathway Figure Optical Character Recognition, )
Genes: CXCR4, IRF1, MYD88, TIRAP, TLR1, TLR2

## PMC3193288__F1
Innate immunity against RNA viruses in mammals (Pathway Figure Optical Character Recognition, )
Genes: IRF3, IRF7, MAVS, TBK1, TLR3

## PMC1905729__F1
Binding of IL-12 to the IL-12RB1 and B2 chains induces phosphorylation of the kinases Tyk2 and Jak2, which associate with the cytoplasmic tails of the B1 and B2 chains, respectively (Pathway Figure Optical Character Recognition, )
Genes: IL12RB1, IL12RB2, JAK2, TYK2

## PMC2790417__F10
Summary of proposed role for Foxa2, Nodal and Hh signalling pathways in ventral CNS development (Pathway Figure Optical Character Recognition, )
Genes: FOXA2, FOXH1, NODAL, NTN1

## PMC2593475__F1
PI3K/PTEN/Akt/mTOR Pathway (Pathway Figure Optical Character Recognition, )
Genes: BAD, MTOR, PTEN

## PMC2919952__F1
Scheme of basic metabolic pathways and energy conservation in C (Pathway Figure Optical Character Recognition, )
Genes: ETFA, ETFB, PTS, TH

## PMC1839891__F10
In this model, the tumor growth process is replaced with the cell cycle model from figure 7 (Pathway Figure Optical Character Recognition, )
Genes: APC, CDK1, GLI2, GSK3B, SMO

## PMC2933389__F9
Persistent hyperinsulinemic hypoglycemia of infancy: constitutive activation of the mTOR pathway with associated exocrine-islet transdifferentiation and therapeutic implications. (Pathway Figure Optical Character Recognition, )
Genes: MLST8, MTOR, RHEB, TSC1, TSC2

## PMC2684550__F2
In MSTN-null mice, regulators of the PI3K pathway and cell survival/apoptosis likely contribute to muscle hypertrophy (Pathway Figure Optical Character Recognition, )
Genes: BIRC5, DAD1, GSK3B, PINK1, PTEN

## PMC3145778__F9
Redox-Induced Src Kinase and Caveolin-1 Signaling in TGFB1-Initiated SMAD2/3 Activation and PAI-1 Expression. (Pathway Figure Optical Character Recognition, )
Genes: EGFR, PPM1A, TGFB1

## PMC3019079__F1
The homocysteine and folate metabolic pathway (Pathway Figure Optical Character Recognition, )
Genes: CBS, MTHFR, MTR, MTRR, RFC1


Collection: PFOCR Pathway Figure Associations 2023
